# Stricture of artery

Organism: Homo sapiens
Source: Enrichr library PheWeb 2019
Set type: genes mapped to variants associated with a trait
Resource: http://pheweb.sph.umich.edu/

Genes (17):
- ARSF (arylsulfatase F)
- ATAD1 (ATPase family AAA domain containing 1)
- BUD13 (BUD13 spliceosome associated protein)
- CDH9 (cadherin 9)
- CLINT1 (clathrin interactor 1)
- FAM167A-AS1 (FAM167A antisense RNA 1)
- FAM27E3 (family with sequence similarity 27 member E3)
- FOXD3 (forkhead box D3)
- KHDRBS3 (KH RNA binding domain containing, signal transduction associated 3)
- LDLRAD3 (low density lipoprotein receptor class A domain containing 3)
- LINC01620 (long independently transcribed non-coding RNA 1620)
- MPP7 (MAGUK p55 scaffold protein 7)
- NUCB1 (nucleobindin 1)
- ODAD2 (outer dynein arm docking complex subunit 2)
- PRSS55 (serine protease 55)
- SLITRK1 (SLIT and NTRK like family member 1)
- UNC5D (unc-5 netrin receptor D)
